# DPCPX

Organism: Homo sapiens
Source: DSigDB
Evidence: text mining of abstracts

Genes named with it (5):
- CPA1 (carboxypeptidase A1): PMID 20335318, 21878793, 24494035, 20599769, 22588937, 19941886
- ATP8A2 (ATPase phospholipid transporting 8A2): PMID 20335318, 21995904, 20945394, 23079194, 21061016, 21939667
- IGKV2D-29 (immunoglobulin kappa variable 2D-29): PMID 23057724, 20416359, 20930592, 24089004, 23607735, 23877847
- ADORA2B (adenosine A2b receptor): PMID 20930592, 24309216, 20065990, 24488405, 23302571
- ADA (adenosine deaminase): PMID 20416359, 20945394, 21061016, 20207043, 20345917, 23646481
